Organism: Bos taurus
Source: Gene Ontology annotations
Aspect: biological process
Evidence codes: IBA biological aspect of ancestor; IEA electronic annotation; ISS sequence or structural similarity

Genes annotated directly (4):
- SELENOI (selenoprotein I): involved in, IEA
- PEX7 (peroxisomal biogenesis factor 7): involved in, IEA
- GNPAT (glyceronephosphate O-acyltransferase): involved in, IEA; IBA
- PEDS1 (plasmanylethanolamine desaturase 1): involved in, ISS; IBA; IEA

Further genes annotated to more specific terms (1):
- LPCAT2 (lysophosphatidylcholine acyltransferase 2)

GO term: ether lipid biosynthetic process
The chemical reactions and pathways resulting in the formation of ether lipids, lipids that contain (normally) one lipid alcohol in ether linkage to one of the carbon atoms (normally C-1) of glycerol.
Identifier: GO:0008611
Synonyms: ether lipid anabolism; ether lipid biosynthesis; ether lipid formation; ether lipid synthesis
Parent terms: is a lipid biosynthetic process; is a ether lipid metabolic process; is a glycerol ether biosynthetic process
Child terms with annotated genes: platelet activating factor biosynthetic process (1)
